ZNF436-AS1
Homo sapiens, Enrichr library lncHUB lncRNA Co-Expression

Set type: genes whose expression correlates most with the named gene across public RNA-seq samples
Resource: https://amp.pharm.mssm.edu/lnchub/

Genes (100):
ZFP2 ZNF211 SPG7 ZNF334 GTF2IRD2B NPIPA9 CFAP70 GTF2IRD2 FBF1 RNPC3 WDR6 SH2B1 POLI ZNF226 ZNF177 ZNF300 ZNF862 DMTF1 COA5 PCED1A CCDC191 NPHP3 ZNF471 GOLGA8A INO80B-WBP1
PLXNB1 ZNF84 GOLGA8B MTERF2 RNF146 APBB3 TTLL3 CCNL2 ZFP14 CDKL3 ZSCAN18 ZNF415 RILPL1 ZNF135 PRKRIP1 RGL3 ZNF436 ZSCAN30 PAN2 SPACA6 DYNLT2 ZBED11 UPF3A EZH1 ZNF599
RSRP1 ID4 ZNF667 ZNF606 DCAKD METTL3 ZNF528 ZNF83 MATCAP1 C2orf92 L3MBTL1 DALRD3 SMARCD3 ZMAT1 CLK1 RBM5 WBP1 IP6K2 ZNF248 CLHC1 TTC32 WDR19 SNRNP70 ZNF419 TIA1
FAM219B ZNF404 SLC25A27 EPM2AIP1 NICN1 SLC25A29 SUGP2 RBM6 PJVK MSANTD2 ZNF251 ING4 SAFB2 LUC7L ZNF337 EPOR PRPF40B NPIPA5 ZNF783 ZNF559-ZNF177 BRD3OS ATXN7L2 MAN2C1 ZNF596 ING5
